retinal cone cell development
Homo sapiens, Harmonizome dataset GO Biological Process Annotations 2015

Development of a cone cell, one of the sensory cells in the eye that reacts to the presence of light. Cone cells contain the photopigment iodopsin or cyanopsin and are responsible for photopic (daylight) vision. (Gene Ontology, GO_0046549)

Link: http://amigo.geneontology.org/amigo/term/GO:0046549
Set type: biological process

Genes (8):
CABP4, CNGA3, GNAT2, HCN1, PDE6C, RP1, THY1, TOPORS
